Organism: Mus musculus
Source: MSigDB 2026.2.Mm, Mammalian Phenotype Ontology

Members (5):
- Ap1m2 (adaptor protein complex AP-1, mu 2 subunit)
- Cldn15 (claudin 15)
- Nos1 (nitric oxide synthase 1, neuronal)
- Slc29a3 (solute carrier family 29 (nucleoside transporters), member 3)
- Tmem248 (transmembrane protein 248)

Gene list: MP_ENLARGED_DUODENUM
increased size of the portion of the small intestine that extends from the pyloris to the junction with the jejunum
Exact source: MP:0011882
